# IkappaB kinase complex

Organism: Rattus norvegicus
Source: Gene Ontology annotations
Aspect: cellular component
Evidence codes: IBA biological aspect of ancestor; IDA direct assay; IEA electronic annotation; ISO sequence orthology

A trimeric protein complex that phosphorylates inhibitory-kappaB (I-kappaB) proteins. The complex is composed of two kinase subunits (alpha and beta) and a regulatory gamma subunit (also called NEMO). In a resting state, NF-kappaB dimers are bound to inhibitory IKB proteins, sequestering NF-kappaB in the cytoplasm. Phosphorylation of I-kappaB targets I-kappaB for ubiquitination and proteasomal degradation, thus releasing the NF-kappaB dimers, which can translocate to the nucleus to bind DNA and regulate transcription.

Genes annotated directly (6):
- Trim40 (tripartite motif-containing 40): part of, IEA; ISO
- Ikbkg (inhibitor of nuclear factor kappa B kinase regulatory subunit gamma): part of, IDA PMID:17419723; IBA; IEA; ISO
- Chuk (component of inhibitor of nuclear factor kappa B kinase complex): part of, IDA PMID:17419723; IEA; ISO
- Pycard (PYD and CARD domain containing): colocalizes with, IEA | part of, ISO
- Erc1 (ELKS/RAB6-interacting/CAST family member 1): part of, ISO
- Ikbkb (inhibitor of nuclear factor kappa B kinase subunit beta): part of, IDA PMID:17419723; IBA; IEA; ISO

Identifier: GO:0008385
Synonyms: heterotrimeric IKK complex; IKK complex; trimeric IKK complex
Parent terms: is a serine/threonine protein kinase complex; part of cytosol
